# methacholine

Organism: Homo sapiens
Source: DSigDB
Evidence: text mining of abstracts

Genes named with it (50):
- ACKR5 (atypical chemokine receptor 5): PMID 22168152, 24991457, 22073274, 20543006, 23564508, 24965449
- AHR (aryl hydrocarbon receptor): PMID 23226539, 24286379, 21536834, 23829494, 24131308, 22678356
- ALB (albumin): PMID 21916744, 22058072, 20017592, 23747714, 23147376
- APRT (adenine phosphoribosyltransferase): PMID 24053453, 21159500, 20210888, 22186236, 23798479
- ARCN1 (archain 1 coat protein complex I subunit delta): PMID 20420156, 22005154, 21487453, 23876741, 22766316, 22163399
- ATP8A2 (ATPase phospholipid transporting 8A2): PMID 23720131, 22730437, 20675434, 21724859, 22687618, 22614221
- AURKB (aurora kinase B): PMID 20012967, 20444914, 24917545, 23154072, 23154072, 19448155
- CBL (Cbl proto-oncogene): PMID 21355041, 19944580, 23106849, 21692888, 24040386
- CCL11 (C-C motif chemokine ligand 11): PMID 22269653, 20555399, 20653471, 24269625, 22805475, 24286456
- CCR3 (C-C motif chemokine receptor 3): PMID 24286456, 23357785, 21605124, 21605124, 24028304
- CD4 (CD4 molecule): PMID 24428928, 22472603, 22093011, 21912175, 23951195, 25058997
- CXCL1 (C-X-C motif chemokine ligand 1): PMID 24373976, 21278324, 21278324, 20819911, 23348232, 22168152
- DDR2 (discoidin domain receptor tyrosine kinase 2): PMID 20496830, 20012967, 24984749, 23860331, 19520918, 22454667
- FEV (FEV transcription factor, ETS family member): PMID 21700892, 21504349, 22423043, 23421484, 24954327, 21910666
- FN1 (fibronectin 1): PMID 20967215, 22229658, 23106849, 23449734, 21903885, 21040544
- ICAM1 (intercellular adhesion molecule 1): PMID 22427531, 21726612, 21093552, 23026442, 23918989
- IFNG (interferon gamma): PMID 20555399, 20224676, 21391784, 20442434, 21801826, 19752564
- IGHV3-16 (immunoglobulin heavy variable 3-16 (non-functional)): PMID 23535363, 24613990, 20526719, 23204253, 23204253
- IL10 (interleukin 10): PMID 20075384, 23174104, 24569415, 22093011, 21093552, 19752564
- IL12B (interleukin 12B): PMID 22472603, 24910174, 22092555, 22092555, 21092162
- IL13 (interleukin 13): PMID 20016197, 21439158, 21634033, 21195943, 22360134, 21624744
- IL27 (interleukin 27): PMID 22287709, 22754715, 24428928, 22942422, 22942422, 23711864
- IL33 (interleukin 33): PMID 24502429, 22290391, 24446582, 19843707, 22962682, 24066901
- IL4 (interleukin 4): PMID 20424347, 22287709, 20523062, 23535363, 24428928, 23506987
- IL4R (interleukin 4 receptor): PMID 22287709, 20517665, 20517665, 22331068, 23706710, 24133168
- IL5 (interleukin 5): PMID 21943157, 22287709, 22754715, 23174104, 20522972, 23748603
- IL6 (interleukin 6): PMID 24900298, 20574911, 20653471, 20653471, 21278324, 20855648
- IRF6 (interferon regulatory factor 6): PMID 20639350, 22481960, 22355412, 21912175, 20348208, 22563373
- ISYNA1 (inositol-3-phosphate synthase 1): PMID 21392098, 21145037, 20855648, 24269625, 22923642, 20348208
- ITGB2 (integrin subunit beta 2): PMID 24582301, 22427531, 21726612, 21093552, 23026442, 19951374
- LDHA (lactate dehydrogenase A): PMID 19916739, 21051836, 21916744, 20724735, 20216950, 20800710
- LEP (leptin): PMID 21704880, 20299617, 20363117, 23056561, 24142648, 24303183
- MMP9 (matrix metallopeptidase 9): PMID 23814677, 23814677, 21277298, 21354484, 20634353, 20637583
- MUC5AC (mucin 5AC, oligomeric mucus/gel-forming): PMID 20081098, 22331068, 22484343, 21724859, 22290391, 23357785
- NELFCD (negative elongation factor complex member C/D): PMID 21401715, 23029182, 23107824, 22472603, 23506987, 23174104
- OPTN (optineurin): PMID 21959832, 20856828, 23056391, 21719753, 23098767, 20875145
- PDE4A (phosphodiesterase 4A): PMID 20193079, 24429275, 21891827, 22029856, 22029856, 22074248
- PLXNA3 (plexin A3): PMID 22241062, 20664276, 22686834, 24512828, 20888432
- PPARG (peroxisome proliferator activated receptor gamma): PMID 19944580, 22314196, 23106849, 22984249, 24040386
- PPT1 (palmitoyl-protein thioesterase 1): PMID 20539012, 21846969, 21812529, 22816733, 24213615
- RNASE3 (ribonuclease A family member 3): PMID 21980810, 21966604, 23414249, 23638314, 23638314, 23548438
- SMG1 (SMG1 nonsense mediated mRNA decay associated PI3K related kinase): PMID 22917977, 20012967, 23441441, 23747714, 23911404, 19947990
- TAOK1 (TAO kinase 1): PMID 20855648, 23267235, 22290391, 22563373, 23918989
- TLR3 (toll like receptor 3): PMID 21937650, 21937650, 22355412, 23348232, 23348232, 25089623
- TLR4 (toll like receptor 4): PMID 23181409, 23181409, 22481960, 22481960, 22355412, 24968337
- TLX1NB (TLX1 neighbor): PMID 20888385, 23343863, 22314196, 21738887, 24819717
- TNF (tumor necrosis factor): PMID 21959832, 20812252, 22332127, 20856828, 20574911, 20574911
- TPSD1 (tryptase delta 1): PMID 24372627, 24372627, 24054365, 21985913, 24821729, 24821729
- TRAPPC9 (trafficking protein particle complex subunit 9): PMID 22241062, 22355412, 21996276, 22981792, 19448155, 22904197
- VEGFA (vascular endothelial growth factor A): PMID 20733177, 20143643, 23710952, 23710952, 24142648
